DFNB1
Homo sapiens, Enrichr library Rare Diseases AutoRIF ARCHS4 Predictions

Set type: genes associated with a disease
Resource: https://amp.pharm.mssm.edu/geneshot/

Genes (200):
CTSA, RTEL1-TNFRSF6B, OSCAR, EFHD2, SUSD6, TBXAS1, LYPD3, DSP, CXCL16, SLCO2B1, BCL3, MCOLN1, TMEM176B, NAPRT, ABCD1, GM2A, ENPP7, CD68, TRIM41, CSNK1D, PPARD, MYORG, IVL, GSDMA, SQOR,
EPN1, GRN, TOM1, LILRB4, OGFR, DTX2, PLEKHM1, C1QC, HSD17B2, EMILIN2, APOBR, KCNE3, TCIRG1, ACOT11, SLC37A2, STAT6, P2RX4, PGLYRP3, ELMO3, MROH1, MCRIP2, PRKCD, VNN1, CYP4F3, A2ML1,
MLXIPL, PLD1, SPI1, GGT6, PLCH2, DUOXA1, SLC7A7, CYP4F12, SIDT2, MED25, LAD1, CCR1, ATP10B, IFNGR2, MINK1, CAMTA2, SH3BP1, KRT6A, ANXA11, SLC38A10, STXBP2, NQO2, CPQ, CYP3A5, MST1,
FCGRT, ADAP2, MGAT1, LRRC25, SLC67A1, SLC12A9, CYP27A1, TMT1A, CLCN7, ACAA1, TYMP, HSD3B7, POF1B, KRT16, NPL, ALDH16A1, CTSZ, TMEM176A, FZR1, ARHGAP27, NINJ1, ITGAM, CERS3, ARSA, DSG3,
ACSM2A, BDH1, TPP1, WBP2, BEST1, GPX2, TMEM184A, IL1RAP, CTSD, ANXA4, SBNO2, SPRR1A, SIRPA, ADA2, SIGLEC9, PPL, MFSD12, MKNK1, RASGRP4, B3GALT4, PILRA, JUP, PSAP, IL17RA, SDS,
NUCB1, LRG1, ALOX12B, KRT6C, CD14, ST6GALNAC2, ST14, TOLLIP, SLC11A1, RXRA, ARHGEF10L, KCNQ1, MAFB, GRHL3, LILRA2, TPCN1, UNC93B1, PKP3, GAK, ARAP1, NLRP12, UPK3BL1, TNFRSF14, TGM1, AP5B1,
MVP, ACBD4, SIGLEC1, NAGK, TMEM127, MAN2B1, PTAFR, SECTM1, SLC15A3, TRIM29, CDSN, PI3, TMBIM1, KIAA0930, HNF4A, LILRA6, SULT2B1, GHDC, ADGRE2, CSF1R, ZSWIM8, HK3, LILRB5, C5AR1, IRF6,
SEC14L2, SLC27A1, RHBDF2, CRYL1, ALDH2, TNFSF13, SLC43A2, LGALS9, ASAH1, TNFRSF1A, SLC66A2, MAP3K11, TMEM40, IL10RB, ABCC6, ITGAX, MAPK13, TBC1D8, GAA, ECHDC2, SFN, HCK, FGD2, CIMAP1B, SLC12A7
